Classical swine fever virus - Alfort/Tuebingen: curated Gene Ontology annotations
Source: UniProt-GOA
Evidence codes: EXP inferred from experiment; IDA direct assay; IMP mutant phenotype; IPI physical interaction

RNA nuclease activity (molecular function, GO:0004540)
- P19712 (Genome polyprotein): enables, IDA PMID:8356450

cysteine-type peptidase activity (molecular function, GO:0008234)
- P19712: enables, IDA PMID:24606708

pore-forming activity (molecular function, GO:0140911)
- P19712: enables, IDA PMID:24189547

protein binding (molecular function, GO:0005515)
- P19712: enables, IPI with UniProtKB:Q764M6 PMID:17215286; enables, IPI with UniProtKB:Q764M6 PMID:19540847; enables, IPI with UniProtKB:Q764M6 PMID:25809915

ribonuclease T2 activity (molecular function, GO:0033897)
- P19712: enables, IDA PMID:15113930

entry receptor-mediated virion attachment to host cell (biological process, GO:0098670)
- P19712: involved in, IDA PMID:33684175

negative regulation of interferon-beta production (biological process, GO:0032688)
- P19712: involved in, IDA PMID:19540847

obsolete symbiont-mediated suppression of host TRAF-mediated signal transduction (biological process, GO:0039527)
- P19712: involved in, IDA PMID:28751780

positive regulation of proteasomal protein catabolic process (biological process, GO:1901800)
- P19712: involved in, IDA (has input UniProtKB:Q764M6) PMID:25809915

protein localization to cytoplasmic stress granule (biological process, GO:1903608)
- P19712: involved in, IMP PMID:24965446

proteolysis (biological process, GO:0006508)
- P19712: involved in, IDA PMID:24606708

regulation of gene expression (biological process, GO:0010468)
- P19712: involved in, IDA PMID:9617770

symbiont-mediated suppression of host NF-kappaB cascade (biological process, GO:0085034)
- P19712: involved in, IDA PMID:28751780

symbiont-mediated suppression of host cytoplasmic pattern recognition receptor signaling pathway via inhibition of IRF3 activity (biological process, GO:0039548)
- P19712: involved in, IDA PMID:17215286; involved in, IDA (has input UniProtKB:Q764M6) PMID:19540847

symbiont-mediated suppression of host type I interferon-mediated signaling pathway (biological process, GO:0039502)
- P19712: involved in, IDA PMID:25809915; involved in, IDA PMID:28290554; involved in, IDA PMID:19767841

viral release from host cell (biological process, GO:0019076)
- P19712: involved in, IDA PMID:24189547

host cell cytoplasm (cellular component, GO:0030430)
- P19712: located in, IDA PMID:17215286; located in, IDA PMID:24965446; located in, EXP PMID:28848503

host cell endoplasmic reticulum (cellular component, GO:0044165)
- P19712: located in, IDA PMID:26748656

host cell nucleus (cellular component, GO:0042025)
- P19712: located in, IDA PMID:24965446

host cell plasma membrane (cellular component, GO:0020002)
- P19712: located in, EXP PMID:28290554

host cell surface (cellular component, GO:0044228)
- P19712: located in, EXP PMID:28290554

viral nucleocapsid (cellular component, GO:0019013)
- P19712: located in, IDA PMID:1870198

virion membrane (cellular component, GO:0055036)
- P19712: located in, EXP PMID:28290554
